Organism: Rattus norvegicus
Source: Gene Ontology annotations
Aspect: biological process
Evidence codes: IDA direct assay; IEA electronic annotation; IEP expression pattern; IMP mutant phenotype; ISO sequence orthology; ISS sequence or structural similarity

Genes annotated directly (38):
- Adnp (activity-dependent neuroprotector homeobox): involved in, IEP PMID:16023261
- Adrb2 (adrenoceptor beta 2): involved in, IEP PMID:7977723
- Aldh1a1 (aldehyde dehydrogenase 1 family, member A1): involved in, IEP PMID:18202528
- Anxa1 (annexin A1): involved in, IEP PMID:17283243
- Azin1 (antizyme inhibitor 1): involved in, IEP PMID:28315656
- Ca12 (carbonic anhydrase 12): involved in, IEP PMID:23869188
- Ca2 (carbonic anhydrase 2): involved in, IEP PMID:23869188
- Cckbr (cholecystokinin B receptor): involved in, IDA PMID:17045752
- Clu (clusterin): involved in, IEP PMID:11149574
- Cyp1b1 (cytochrome P450, family 1, subfamily b, polypeptide 1): involved in, IEP PMID:12223220
- Egr1 (early growth response 1): involved in, ISS; ISO
- Enpp2 (ectonucleotide pyrophosphatase/phosphodiesterase 2): involved in, IEP PMID:22122904
- Erbb2 (erb-b2 receptor tyrosine kinase 2): involved in, IMP PMID:11956173
- Esr2 (estrogen receptor 2): involved in, IMP PMID:11854469
- Ets1 (ETS proto-oncogene 1, transcription factor): involved in, IEP PMID:18439600
- Gnrh1 (gonadotropin releasing hormone 1): involved in, IEP PMID:9075691
- Has1 (hyaluronan synthase 1): involved in, IEP PMID:24218629
- Has2 (hyaluronan synthase 2): involved in, IEP PMID:24218629
- Hspa8 (heat shock protein family A (Hsp70) member 8): involved in, IEP PMID:9990085
- Igf1r (insulin-like growth factor 1 receptor): involved in, IMP PMID:17567960
- Mapk1 (mitogen activated protein kinase 1): involved in, IEP PMID:22521590
- Mdk (midkine): involved in, ISS; IEA; ISO
- Mmp13 (matrix metallopeptidase 13): involved in, IEP PMID:8691099
- Mmp7 (matrix metallopeptidase 7): involved in, IEP PMID:10070364
- Muc4 (mucin 4, cell surface associated): involved in, IEP PMID:9618151
- Ncoa1 (nuclear receptor coactivator 1): involved in, IEP PMID:15862975
- Ncor2 (nuclear receptor co-repressor 2): involved in, IEP PMID:15862975
- Oprk1 (opioid receptor, kappa 1): involved in, IEP PMID:21041644
- Oprl1 (opioid related nociceptin receptor 1): involved in, IEP PMID:12710984
- Oprm1 (opioid receptor, mu 1): involved in, IEP PMID:21041644
- Oxtr (oxytocin receptor): involved in, IEP PMID:12867731
- Pcna (proliferating cell nuclear antigen): involved in, IEP PMID:10856886
- Pgr (progesterone receptor): involved in, IEP PMID:16461543
- Ptn (pleiotrophin): involved in, IEP PMID:9846168; ISS; IEA; ISO
- Reg3b (regenerating family member 3 beta): involved in, IEP PMID:7758828
- Slc26a6 (solute carrier family 26 member 6): involved in, IEP PMID:23869188
- Trpm2 (transient receptor potential cation channel, subfamily M, member 2): involved in, IEP PMID:24577155
- Wnt5a (Wnt family member 5A): involved in, IEP PMID:20126574

GO term: estrous cycle
A type of ovulation cycle, which occurs in most mammalian therian females, where the endometrium is resorbed if pregnancy does not occur.
Identifier: GO:0044849
Parent terms: is a ovulation cycle
